Riddle syndrome
Homo sapiens, Rat Genome Database disease ontology annotations

A syndrome that is characterized by increased radiosensitivity, immunodeficiency, mild motor control and learning difficulties, facial dysmorphism, and short stature, and that has material basis in homozygous or compound heterozygous mutation in the ring finger protein 168 (RNF168) gene on chromosome 3q29.

Identifier: DOID:0090113
Synonyms: radiosensitivity-immunodeficiency-dysmorphic features-learning difficulties syndrome; RIDL; RNF168 deficiency; RNF168-related condition
Parent terms: is a autosomal recessive disease; is a syndrome; is a primary immunodeficiency disease; is a learning disability; is a Craniofacial Abnormalities
Evidence codes: EXP inferred from experiment; IAGP association of genotype and phenotype; ISS sequence or structural similarity

Genes annotated directly (1):
- RNF168 (ring finger protein 168): EXP from CTD; IAGP from ClinVar; IAGP from OMIM; 6 more
